# MP_INCREASED_PREPULSE_INHIBITION

Organism: Mus musculus
Source: MSigDB 2026.2.Mm, Mammalian Phenotype Ontology

increase in the ability of a relatively mild stimulus to suppress the response to a strong, startle-eliciting stimulus

Members (65):
Grid1, Scn9a, Mphosph9, Ror1, Jun, Dbn1, Mpi, Tmem175, Cmya5, D130043K22Rik, Dnmbp, Dusp12, Ubl4b, Parp1, Mmp20, Fbxo30, Apcdd1, Fbxw18, Mccc2, Setmar, Ap4e1, Ntsr2, Homer2, Grm4, Disc1,
Dnm1l, Grid2, Dyrk1b, Aph1c, Clptm1l, Cbarp, Hjv, Iah1, Grin2b, Laptm4a, Arhgef12, Cyfip2, Selenot, Aak1, Prdm8, Tcf4, Tdo2, Chd8, Gabbr1, Fmr1, Comt, Ptdss1, Htr1f, Herc3, Bex3,
Fus, Pole2, Spns1, 5031439G07Rik, Yipf5, Rnf103, Krt8, Pgcka1, Impa2, Erlec1, Fam53a, Zscan10, Cd27, Prss57, Septin5

Exact source: MP:0009141
